TBX18 (T-box transcription factor 18)
Homo sapiens, ChEA3 tissue library, circulatory

Content: genes co-expressed with the factor in samples of this tissue

Co-expressed genes (300):
EPS8, PROS1, SEPTIN11, PLAGL1, PDE1A, CYBRD1, NIPAL2, ADD3, PRKG1, LHFPL6, MAPK10, FAM8A1, ABCA8, OLFML1, ECM2, TMEM47, CAMK2D, ROR1, EPB41L2, PRRX1, TRAK2, VGLL3, CALD1, PDE5A, INMT,
PDGFRA, C1orf198, PKD2, SOCS5, CCDC80, PAM, EBF3, RP11-259P15.4, TNXB, IRAG1, PPP3CB, FSTL1, EHBP1, DDR2, TEAD1, MID1, EYA2, FAIM2, HMCN1, IFT80, ZHX1, KANK2, DAAM1, PCYOX1, COL4A4,
DPY19L3, RNF170, C1GALT1, GABRE, DYRK2, EPHA5, IGIP, BMI1, SMAD5, SNAI2, PCDH18, EBF2, GYPB, DTWD1, SLIT3, PTGDS, CXCL12, TMEM229A, ADAMTS15, BNC2, CFH, DAAM2, STS, NID2, CATSPERT,
SPIN3, CHRDL1, SSPN, COL21A1, ABCA9, ZNF25, FBXL3, BICC1, PDE1C, NADK2, OSR1, HYDIN2, DCUN1D4, SVEP1, SCARA5, YAP1, PKDCC, TRPC1, METTL24, CLIP4, TRPM3, EPS15, ANGPTL1, CHIC1, FKTN,
RP11-597M17.3, C1R, TUB, CDK14, PNMA2, PDGFRB, ARHGAP21, IL1R1, COL4A3, EBF1, SMIM14, RMDN1, FPGT, HCFC2, ADGRD1, USP53, CEMIP, FERMT2, HEATR5A, PPM1A, GREM2, ZFP28, SERPING1, ITGA7, NEK1,
LANCL1, NT5C2, FRMPD4, SYNPO2, SLC25A46, C1S, SETD7, PTPN21, EEIG2, FMOD, NEK7, GTF2A1, IL17RD, AHR, LGR4, ADAMTS5, CREBL2, KIFAP3, HSPB6, OSBPL8, INMT-MINDY4, NHS, KCND3, BMPR1A, CCDC8,
BEND6, ITGBL1, CCDC39, RP11-589M4.4, GOLGA8N, ULK2, KCTD3, PURA, PJA2, CPNE3, MFN1, RAB11FIP2, TBCEL, ETFDH, PGM5, ZNF334, CPED1, SEMA5A, OXR1, STXBP5, ZDHHC17, PTGIS, MEST, SERINC1, LAMA2,
LHX9, RAD23B, FBXO25, FHL1, LMO7, XXBAC-BPG116M5.17, PTPRQ, SLC14A1, EFR3A, SESN3, ZYG11B, RANBP3L, TRIM2, FRS2, FAM20B, ESR1, TUBE1, TBL1XR1, MOXD1, KCNT2, ANTXR1, NFE2, PBX1, RAD50, TRANK1,
EMILIN2, CACNA2D1, TPD52L1, ZSCAN23, TRIQK, LAMC1, KCNS2, TTC3P1, HYCC1, CPA1, SPON1, PEAK1, SOD3, C1QTNF7, ARNT, EXOC6B, MTX3, MDFIC, SNED1, DENND2B, BIVM, PYGO1, MAP3K7, STAM2, LCNL1,
BOC, ZNF441, FER, FBXO3, SNTB1, ANKRD13C, HYDIN, ZNF885P, SLC66A3, EFHC1, POLR2M, CACNB4, PTX3, NCOA2, MLC1, THBS2, VSTM4, FHIP2A, EDNRA, PARD3B, UNC5C, TNKS, FZD1, DCAF6, CLOCK,
LBH, CMKLR2, DPYD, LURAP1L, ANKRD6, COL15A1, HS2ST1, NT5C1B, SLC1A7, FBLN2, CDC14B, UGGT2, PTGFR, FAM20A, MSX2, PPP1R12A, IL5, TRIB2, POM121L9P, SH3YL1, ARHGAP20, ADAMTS1, NR1D2, ANKIB1, PLCL1,
CYP4V2, USP33, RYK, HNMT, SLC2A13, RP11-278J20.2, ACSS3, RAB23, DOP1A, SCRN3, AOPEP, MON2, PTP4A2, GPR78, AMMECR1, ABCD3, ZMYND11, PODN, PTCD2, OLFML3, KLHL9, KATNAL1, ANOS1, CFHR5, ERCC6
